GO term: RNA exonuclease activity
Species: Escherichia coli K-12
Database: Gene Ontology annotations
Description: Catalysis of the sequential cleavage of mononucleotides from a free 5' or 3' terminus of an RNA molecule.
Identifier: GO:0004532
Synonyms: exoribonuclease activity
Parent terms: is a exonuclease activity; is a RNA nuclease activity
Child terms with annotated genes: RNA exonuclease activity, producing 5'-phosphomonoesters (12)
Aspect: molecular function
Evidence codes: IDA direct assay

Genes annotated directly (1):
- rbn (ribonuclease BN): enables, IDA PMID:10625642

Further genes annotated to more specific terms (11):
tatD rnd pnp orn rnt sbcB rnr ygdG rnm rph rnb
